Organism: Canis lupus familiaris
Source: Gene Ontology annotations
Aspect: biological process
Evidence codes: IBA biological aspect of ancestor; IEA electronic annotation

Genes annotated directly (1):
- IRAK2 (interleukin 1 receptor associated kinase 2): involved in, IBA

Genes annotated directly: involved in, IEA (13):
GSK3A TLR4 TRAF6 GSK3B SPI1 CD180 JAK2 TLR1 BCL10 MALT1 PLCG2 TLR2 LY96

Genes annotated directly: involved in, IBA; IEA (5):
A0A8I3Q0X8, IRAK1, LBP, BPI, CD6

GO term: lipopolysaccharide-mediated signaling pathway
The series of molecular signals initiated by the binding of a lipopolysaccharide (LPS) to a receptor on the surface of a target cell, and ending with the regulation of a downstream cellular process, e.g. transcription. Lipopolysaccharides are major components of the outer membrane of Gram-negative bacteria, making them prime targets for recognition by the immune system.
Identifier: GO:0031663
Synonyms: lipopolysaccharide-mediated signalling pathway; LPS-mediated signaling pathway
Parent terms: is a cell surface receptor signaling pathway; part of cellular response to lipopolysaccharide
